positive regulation of signal transduction by p53 class mediator
Mus musculus, Gene Ontology annotations

Any process that activates or increases the frequency, rate or extent of signal transduction by p53 class mediator.

Identifier: GO:1901798
Synonyms: up regulation of signal transduction by p53 class mediator; up-regulation of signal transduction by p53 class mediator; upregulation of signal transduction by p53 class mediator
Parent terms: is a regulation of signal transduction by p53 class mediator; is a positive regulation of intracellular signal transduction
Regulates: positively regulates signal transduction by p53 class mediator
Child terms with annotated genes: positive regulation of DNA damage response, signal transduction by p53 class mediator (14); positive regulation of intrinsic apoptotic signaling pathway by p53 class mediator (11)
Aspect: biological process
Evidence codes: IDA direct assay; IEA electronic annotation; IMP mutant phenotype; ISO sequence orthology; ISS sequence or structural similarity

Genes annotated directly (9):
- Pml (promyelocytic leukemia): involved in, IMP PMID:10910364
- Ppp1r15a (protein phosphatase 1, regulatory subunit 15A): involved in, IDA (has input Trp53) PMID:14635196
- Cdk5rap3 (CDK5 regulatory subunit associated protein 3): involved in, ISS; IEA; ISO
- Pdcd5 (programmed cell death 5): involved in, ISS; IEA; ISO
- Chd5 (chromodomain helicase DNA binding protein 5): involved in, IMP PMID:17289567
- Rpl11 (ribosomal protein L11): involved in, IMP PMID:21804542
- Rps20 (ribosomal protein S20): involved in, ISO
- Fam193a (family with sequence homology 193, member A): involved in, ISS; ISO
- Cdkn2a (cyclin dependent kinase inhibitor 2A): involved in, ISO

Genes annotated directly: involved in, IEA; ISO (7):
Rpl23, Dvl2, Kat5, Smarca4, Hexim1, Rps15, Rpl37

Further genes annotated to more specific terms (23):
Ankrd1 Trp73 Znhit1 Ddx5 Hic1 Steap3 Pla2r1 Atr Sh3glb1 Msx1 Atm Ing4 Zfp385a Ubb Rpl26 Eef1e1 Spred1 Rps7 Pmaip1 Myc Knl1 Trp53bp1 Spred2
